microRNA set: aromatase activity (GO:0070330)
Species: Homo sapiens
Database: miEAA, GO Annotations indirect mature

microRNAs (8):
hsa-let-7f-5p, hsa-miR-106a-5p, hsa-miR-19b-3p, hsa-miR-26b-5p, hsa-miR-335-5p, hsa-miR-378a-3p, hsa-miR-515-5p, hsa-miR-98-5p
